Organism: Homo sapiens
Source: Enrichr library TargetScan microRNA 2017
Set type: predicted targets of a microRNA
Resource: http://www.targetscan.org/

Genes (1967):
A1CF, AAK1, ABCA1, ABCC12, ABCG4, ABHD13, ABI2, ABL2, ABLIM1, ACADSB, ACAN, ACAP2, ACIN1, ACTR2, ACTR8, ADAM11, ADAM12, ADAM19, ADAMTS15, ADAMTS17, ADAMTS18, ADAMTS19, ADAMTS2, ADAMTSL1, ADAMTSL3,
ADAMTSL4, ADAP2, ADARB2, ADAT2, ADCY2, ADCY9, ADCYAP1R1, ADD1, ADGRE2, ADGRG5, ADGRG6, ADGRL1, ADH5, ADISSP, ADRA1D, AEBP2, AFF2, AFG2A, AGAP2, AGK, AGPAT3, AGPAT5, AHR, AHRR, AIDA,
AIFM2, AKAP10, AKAP19, AKR1E2, AKT2, ALDH1L2, ALDH5A1, ALOX5, ANAPC13, ANKRD33B, ANKRD7, ANLN, ANO3, ANO5, ANTXR1, AP3S2, APBB2, APCDD1L, APOLD1, APOOL, APRG1, AQP4, AQP7, ARCN1, AREL1,
ARF4, ARF6, ARFGEF2, ARHGAP28, ARHGAP31, ARHGAP32, ARHGAP35, ARHGAP5, ARHGDIG, ARID1B, ARIH1, ARL1, ARL6IP1, ARLN, ARMC6, ARMC8, ARPIN-AP3S2, ARRB2, ARSD, ARSJ, ASB13, ASB4, ASCC1, ASCC3, ASH1L,
ASIC1, ASPH, ASTN2, ASXL1, ATF7, ATG12, ATG2B, ATG5, ATMIN, ATP11A, ATP1B4, ATP2B1, ATP2B3, ATP2B4, ATP5F1D, ATP6V1A, ATP6V1C1, ATP6V1G1, ATP7A, ATRNL1, ATXN1, ATXN10, ATXN2L, AVPI1, AWAT2,
AZIN1, B3GALT6, B3GAT1, B3GNT2, BABAM1, BAK1, BARX2, BAZ1B, BCAP29, BCAT2, BCL11A, BCL6B, BCL7A, BCORL1, BDP1, BEND3, BEND4, BEND6, BEX3, BFAR, BIN2, BLID, BMP3, BMP8A, BMPR2,
BNC2, BORCS5, BPGM, BPNT2, BRCA1, BRPF3, BSPRY, BTBD1, BTBD3, BTG2, BTNL9, BTRC, BUB1B, C10orf105, C10orf90, C11orf58, C11orf87, C11orf96, C14orf119, C1orf159, C1orf21, C1orf216, C1orf56, C20orf202, C22orf46P,
C2orf68, C5orf24, C5orf63, C6orf120, C6orf89, C9orf163, CAB39L, CABLES2, CACFD1, CACNA1C, CACNB2, CACNB3, CACNB4, CACNG8, CADM1, CADPS, CALCRL, CALD1, CAMK2A, CAMKK1, CAMSAP1, CAMTA1, CAND1, CAP1, CAPN1,
CAPZA1, CARD8, CARINH, CASK, CASTOR3P, CAV1, CAV2, CAVIN1, CBL, CBR4, CBX5, CC2D1B, CCDC102A, CCDC140, CCDC144A, CCDC144NL, CCDC186, CCDC198, CCDC30, CCDC34, CCDC57, CCDC71L, CCDC87, CCDC88A, CCDC89,
CCDC92, CCL16, CCN4, CCNP, CCNT2, CCNYL1, CCSER1, CCSER2, CCT2, CD109, CD164, CD274, CD58, CD84, CD99L2, CDC27, CDC42SE1, CDC50B, CDCA4, CDCA5, CDHR3, CDK16, CDK3, CDK5R1, CDK6,
CDKL2, CDKN2D, CDS1, CDS2, CDSN, CDV3, CEBPG, CELF1, CEP162, CEP170B, CEP63, CEP68, CERT1, CFAP210, CFAP70, CFAP77, CFLAR, CGN, CHCHD3, CHD2, CHIC1, CHM, CHMP6, CHP2, CHRFAM7A,
CHRM3, CHRNA3, CHRNA7, CHRNA9, CHTF8, CHURC1, CILK1, CIMIP1, CIPC, CISD2, CKLF-CMTM1, CLASP2, CLCN6, CLDN18, CLDN2, CLDN22, CLEC2D, CLEC3A, CLEC4D, CLIC2, CLIC4, CLIC5, CLIP3, CLMN, CLOCK,
CLP1, CLTC, CLVS1, CLYBL, CMBL, CMTM1, CMTM4, CNBP, CNGB1, CNKSR2, CNKSR3, CNNM1, CNNM3, CNOT1, CNOT7, CNP, CNTF, CNTN2, CNTN3, COG5, COL11A1, COL17A1, COL24A1, COL4A3, COL4A4,
COMMD2, COMMD6, COQ2, COQ7, COX10, COX20, COX7B, CPD, CPN2, CPS1, CR1, CRABP2, CRACD, CREB3L2, CREB5, CREBRF, CREG1, CRIM1, CRLF1, CS, CSF2RB, CSMD1, CSMD3, CSRNP2, CT45A5,
CT55, CTDP1, CTDSPL2, CTPS2, CTRB2, CTRL, CTSC, CUL2, CUL5, CXCL2, CYLD, CYP1A2, CYP1B1, CYP20A1, CYP3A5, CYP4V2, CYSLTR1, CYSLTR2, DAZAP2, DBX2, DCAF10, DCAF5, DCHS2, DCLK1, DCLK3,
DCTN4, DCTPP1, DCUN1D1, DCUN1D4, DCUN1D5, DCX, DDHD1, DDN, DDX18, DDX52, DEFB132, DENND1B, DENND6A, DEPDC5, DEUP1, DGCR2, DGCR8, DGKB, DGKE, DHCR24, DHRS12, DHTKD1, DHX33, DHX9, DIABLO,
DIAPH3, DICER1, DIO2, DIPK1A, DIPK2A, DISC1, DLC1, DLG2, DLX4, DMRT3, DMTF1, DNAJA2, DNAJC14, DNAJC27, DNAJC5G, DNAJC6, DNM1, DNM2, DNM3, DNMT3B, DOCK4, DOCK5, DOK6, DOP1A, DPF3,
DPH3, DPM3, DPP6, DPPA2, DPY19L1, DPY19L2, DPYD, DPYSL2, DPYSL4, DPYSL5, DQX1, DSCAM, DTNA, DTWD2, DTX1, DUSP18, DUSP19, DUSP6, DUSP7, DYDC2, DYNC1LI1, DZIP1, E2F2, EBF3, EBLN2,
EDEM1, EDN2, EEF1A1, EEPD1, EFR3B, EFTUD2, EGFR, EGLN2, EHD2, EIF2A, EIF4E3, EIF4EBP2, EIF5, EIF6, ELAPOR2, ELK4, ELOVL2, ELOVL4, ELOVL7, ELP5, EMC1, EML1, ENAH, ENDOD1, ENO2,
ENPP1, ENTPD3, ENTPD7, ENY2, EPB41L4B, EPB41L5, EPG5, EPHA10, EPHX3, EPN1, EPPIN, EPPK1, EPS8, EPS8L3, ERBB2, ERC1, ERCC1, ERG, ERI1, ERLIN2, ERMN, ERVFRD-1, ESPN, ESRP2, ESYT2,
ETF1, ETNK1, ETS1, ETV1, ETV4, ETV6, EXTL1, EXTL2, EYA3, F2R, F2RL2, FA2H, FAABTP, FAIM2, FAM107A, FAM110C, FAM111B, FAM133A, FAM169A, FAM169BP, FAM171A1, FAM219A, FAM78A, FAM8A1, FASTKD2,
FBLN7, FBN2, FBXL18, FBXL20, FBXL7, FBXO16, FBXO28, FBXO36, FBXO43, FBXO48, FBXW2, FCHSD2, FEM1C, FEN1, FERMT1, FEV, FGA, FGB, FGD4, FGD6, FGF12, FGF13, FGF23, FGFBP3, FGL2,
FIGNL1, FKBP14, FKBP5, FKBP7, FKTN, FLRT3, FLT3, FLVCR1, FMO2, FNDC9, FOSB, FOXA3, FOXJ2, FOXK1, FOXL2NB, FOXN2, FOXO3, FOXP2, FOXP4, FOXR2, FOXRED2, FRA10AC1, FRAS1, FRMD5, FRMD6,
FRMPD4, FRZB, FSTL1, FTO, FTSJ1, FURIN, FUS, FUT4, FUT9, FXR1, FXYD6, FYN, FZD10, FZD4, FZD6, G2E3, G6PC2, GABBR2, GABRA3, GABRP, GAD1, GALNT15, GALNT4, GALNT5, GANC,
GATAD2A, GBF1, GCH1, GCLC, GCLM, GCM2, GCN1, GCNT1, GCNT4, GCOM1, GDA, GDF11, GDF6, GEN1, GGA2, GGCX, GID4, GID8, GINS3, GIT2, GJC1, GK5, GLE1, GLIS3, GLRX,
GLRX5, GLS, GNAL, GNAO1, GNG2, GNGT2, GNL1, GNL3L, GNRH1, GNRHR, GNS, GOPC, GORASP1, GOSR2, GPATCH8, GPBP1, GPC4, GPD1L, GPHRB, GPIHBP1, GPM6B, GPR107, GPR12, GPR158, GPR173,
GPR180, GPR26, GPR6, GPR62, GPRIN3, GRAPL, GREB1, GRIA1, GRIN2A, GRPEL1, GRWD1, GSE1, GSG1, GSG1L, GUCY1A1, GYG1, GYG2, GYPA, GYPE, H3-3B, H6PD, HAUS3, HAUS6, HAX1, HCN2,
HCN3, HDAC1, HDAC2, HDGF, HECTD4, HEG1, HEPHL1, HES2, HEXIM1, HFM1, HIC1, HIGD1A, HIP1R, HIPK2, HJV, HLA-E, HMG20A, HMGB1, HMGCLL1, HMGXB4, HMX1, HNRNPC, HNRNPF, HNRNPU, HNRNPUL2,
HOXA4, HOXA9, HOXC5, HS6ST3, HSD17B11, HSDL1, HSF2BP, HSPA12A, HSPA13, HSPA4, HSPA9, HSPB7, HTT, HYPK, ICE2, IDO1, IDS, IFFO2, IFT57, IFT80, IGDCC4, IGF1, IGF1R, IGF2, IGF2BP1,
IGF2BP2, IGFBP5, IGSF10, IGSF3, IL17RA, IL2RB, IL38, IL6ST, ILDR1, IMPA1, IMPG2, ING5, INO80D, INSR, IPO13, IPO4, IPO7, IPO9, IQCJ, IRAK4, IRGQ, IRS1, ISCA2, ISG20L2, ISX,
ITFG2, ITGA2, ITGAX, ITGB2, ITGB8, ITIH4, ITK, ITPR2, ITPRID1, JADE1, JAK1, JARID2, JAZF1, JCAD, JMJD6, JMY, JUP, KANK4, KANSL3, KAT7, KATNAL1, KBTBD11, KCMF1, KCNA1, KCNA6,
KCNC3, KCNE3, KCNE5, KCNH4, KCNH5, KCNJ10, KCNJ5, KCNJ5-AS1, KCNK10, KCNK2, KCNN3, KCNQ5, KCNV1, KCTD18, KDELR3, KDM1B, KDM2A, KDM3B, KDSR, KIAA0408, KIAA0930, KIAA1328, KIAA1549, KIAA1671, KIF11,
KIF13B, KIF1B, KIF20B, KIF24, KIF6, KLF12, KLF13, KLF17, KLF3, KLF6, KLF7, KLHDC10, KLHL20, KLHL24, KLHL4, KLHL5, KLK10, KLLN, KMO, KMT2A, KNG1, KPNA3, KPNA4, KPNA6, KRIT1,
KRT6A, KRT6B, KRT75, KRT83, KRT85, KSR2, L2HGDH, LAMA5, LAMP2, LAMTOR3, LANCL1, LANCL2, LARGE1, LARP4, LCE4A, LCOR, LDB3, LDLRAD2, LDLRAD3, LEF1, LEFTY2, LEP, LEPROT, LHFPL3, LIMCH1,
LIN28B, LIN54, LIN7C, LINC00598, LINC02693, LINC02915, LINC03042, LINC03122, LIX1, LMBR1, LMO3, LMOD2, LMX1B, LNX2, LONRF1, LOX, LPIN1, LPP, LRATD1, LRATD2, LRCH1, LRGUK, LRIT2, LRMDA, LRP11,
LRP1B, LRP3, LRP6, LRPAP1, LRRC19, LRRC55, LRRC58, LRRC75A, LRRC8B, LRRTM2, LRTM2, LSM12, LSM5, LTK, LTN1, LUC7L3, LUZP1, LUZP4, LY9, MAB21L3, MACC1, MAF, MAGI2, MAK16, MALT1,
MAN2A2, MANBAL, MANEA, MAP2K4, MAP3K9, MAP7D3, MAPK1, MAPK10, MAPK1IP1L, MAPKAPK2, MAPKAPK3, MAPRE1, MAPRE3, MARVELD1, MASP1, MASP2, MAST3, MATCAP1, MATN1, MAZ, MBNL3, MCC, MCM6, MCTP2, MCU,
MDGA1, MDM2, MDM4, MED17, MED22, MEST, MET, METTL16, METTL8, METTL9, MFAP5, MFN1, MGAT4A, MGME1, MGST1, MIB1, MICAL3, MICU1, MIEF1, MIER3, MIGA1, MIR646HG, MITF, MKI67, MKRN1,
MLC1, MLH3, MLLT10, MMAA, MMGT1, MMP14, MNMIP1, MOB1A, MON1B, MPEG1, MPP4, MPRIP, MPZL1, MR1, MRE11, MRGPRF, MRPL10, MRPL3, MRPL30, MRPL48, MRPS18A, MRPS21, MRPS27, MRPS34, MRPS35,
MRTFB, MS4A1, MS4A14, MSANTD2, MSR1, MST1R, MSX2, MT1A, MT1F, MTCH2, MTCL3, MTHFR, MTMR2, MTMR6, MTMR9, MTUS1, MTX3, MUC20, MYADML2, MYCBP2, MYCL, MYEF2, MYH10, MYH14, MYLK3,
MYLK4, MYO10, MYO15A, MYO5A, MYOD1, MYORG, N4BP2, N4BP3, NAA25, NAA38, NABP1, NACC1, NACC2, NAMPT, NANOS1, NAP1L1, NAP1L5, NAPG, NATD1, NCAM1, NCAM2, NCAPH2, NCMAP, NDEL1, NDFIP2,
NDRG3, NDUFA10, NDUFB4, NECAB1, NECAB3, NECAP1, NEDD4L, NEDD9, NEMP2, NEURL1B, NEXMIF, NFASC, NFAT5, NFATC3, NFIB, NFYB, NHLRC2, NHS, NID1, NIPAL3, NKAIN1, NKD1, NKX2-5, NLGN4X, NLGN4Y,
NMT1, NMUR2, NOB1, NOL3, NOL9, NONO, NOS3, NOTCH2, NOTCH4, NOVA1, NOX4, NPR3, NPY2R, NR3C1, NRK, NSD2, NSL1, NT5C2, NT5C3A, NT5DC3, NTM, NTN1, NTRK2, NUCKS1, NUDT19,
NUDT4, NUFIP2, NUP153, NUP210, NUP58, NXPE3, NXPH3, NYAP2, NYX, OAS3, OCA2, ODF1, ODF2L, ODR4, OGFOD1, OLA1, OLFM2, OLFML2A, OLR1, ONECUT2, OPA3, OPHN1, OPN1MW, OPN5, OPTN,
OR12D3, OR13A1, OR4N4, ORC4, ORC5, OSBP, OTP, OTULIN, OTULINL, PABIR2, PABPC1L2A, PABPC1L2B, PABPC4L, PACSIN1, PAFAH1B2, PAGR1, PAH, PAIP2B, PAK2, PAK6, PALM2AKAP2, PANK3, PAPOLG, PAQR3, PAQR5,
PARP12, PARVA, PATZ1, PAX2, PBX2, PBX4, PCARE, PCDH11X, PCDH11Y, PCDH17, PCDH18, PCDHB16, PCYT1A, PDAP1, PDCD1, PDE2A, PDE4C, PDE6B, PDK3, PDLIM4, PDPK1, PDXDC1, PDXK, PEAK1, PECAM1,
PERP, PET117, PGAP1, PGPEP1, PHACTR1, PHETA2, PHF14, PHF2, PHF20, PHF8, PHIP, PHLPP1, PHLPP2, PHTF2, PHYH, PHYKPL, PI4K2A, PIKFYVE, PIP4K2B, PIP4K2C, PIRT, PITPNM2, PKHD1, PLA1A, PLAGL2,
PLCXD3, PLD2, PLEK, PLEKHA2, PLEKHA5, PLEKHA8, PLEKHB2, PLEKHG1, PLEKHG4B, PLEKHH1, PLEKHM1, PLEKHM3, PLET1, PLRG1, PLXNA2, PLXNA3, PLXNA4, PLXNC1, PMS2, PNPO, POC1B-GALNT4, PODN, POF1B, POFUT1, POFUT2,
POGLUT1, POGZ, POLR1F, POLR1G, POLR2F, POLR2M, POLR3A, POLR3H, POMGNT2, POPDC1, POU2AF1, POU4F1, POU4F2, POU6F1, PPA2, PPFIA4, PPIAL4A, PPIAL4C, PPIAL4D, PPIAL4E, PPIAL4F, PPIAL4G, PPIL6, PPP1R12B, PPP1R13B,
PPP1R8, PPP1R9A, PPP2R2C, PPP6C, PPP6R3, PRAF2, PRDM1, PRDX1, PRDX6, PREB, PRELP, PREPL, PRF1, PRICKLE4, PRKAA2, PRKCB, PRKCE, PRKCI, PRKCQ, PRKN, PRKRA, PRLR, PRMT2IP, PRND, PROK2,
PRPF19, PRR18, PRRC2C, PRRG1, PRRG4, PRRX1, PRSS57, PRXL2A, PSD, PSD3, PSEN1, PSMA5, PSMB2, PSMF1, PTCH1, PTGER3, PTGES3, PTGFR, PTGS1, PTPN14, PTPN2, PTPRB, PTPRD, PTPRE, PTPRJ,
PTPRO, PTPRQ, PTPRT, PTRHD1, PURA, PURB, PXDC1, PYGB, QSER1, RAB11FIP2, RAB11FIP5, RAB14, RAB15, RAB27A, RAB27B, RAB28, RAB37, RAB3IP, RAB5C, RAB7A, RABL2B, RAC2, RACGAP1, RAD51B, RAG1,
RALGAPA2, RALGAPB, RALGPS1, RANBP10, RAP1GAP, RAPGEF3, RAPH1, RASA1, RASSF3, RBBP5, RBM11, RBMS2, RBMS3, RBMXL1, RBP2, RCAN2, REEP3, RELT, RERG, REST, RFC1, RFC3, RFFL, RFT1, RGCC,
RGR, RGS1, RGS5, RGS7BP, RHAG, RHBDL3, RHOBTB3, RHOXF2, RHOXF2B, RHPN1, RIC1, RIC8B, RIDA, RIMKLA, RIMS3, RIOK2, RIOX2, RIPK1, RLIM, RMDN3, RNASE13, RNF122, RNF14, RNF169, RNF175,
RNF180, RNF182, RNF19A, RNF2, RNF216, RNF24, RNF4, RNF7, RNPEPL1, ROBO2, ROCK2, RORA, RPH3A, RPL22, RPL23, RPL28, RPN1, RPP14, RPS6KA3, RPTN, RPUSD4, RRP15, RSBN1, RSPO2, RTF1,
RTL10, RTL8A, RTL8B, RTL9, RUFY3, S100A3, SALL2, SAMD12, SAMD4A, SAMD4B, SAMD8, SAMD9, SARS1, SAT1, SBF1, SCAI, SCD, SCD5, SCN2A, SCRN1, SCRN3, SDHAF1, SDHC, SDR9C7, SEC14L3,
SEC22A, SELENOF, SELENOI, SELL, SEMA3D, SEMA3E, SEMA4F, SEMA6D, SENP5, SEPHS2, SEPTIN10, SEPTIN3, SEPTIN8, SERBP1, SERPINA1, SERPINA9, SERPINB7, SERPINB9, SESTD1, SETD3, SEZ6L, SF3A1, SFMBT2, SFRP2, SFTPB,
SFXN2, SFXN5, SGCB, SGCD, SGMS2, SGO2, SGPP1, SGSM2, SH2B1, SH2D1B, SH2D4A, SH2D4B, SH3BGRL3, SH3BP2, SH3BP5, SH3BP5L, SH3GL3, SH3KBP1, SH3TC2, SHANK2, SHISA9, SHPRH, SHROOM4, SHTN1, SIAH1,
SIDT1, SIGLEC14, SIGLEC5, SIM1, SIN3A, SIX2, SIX4, SKA3, SKAP2, SLC10A1, SLC10A7, SLC11A1, SLC11A2, SLC12A6, SLC17A6, SLC1A2, SLC22A23, SLC22A3, SLC24A2, SLC24A4, SLC25A15, SLC25A20, SLC25A21, SLC25A34, SLC25A36,
SLC25A42, SLC29A2, SLC2A10, SLC2A12, SLC2A9, SLC30A8, SLC34A2, SLC35B4, SLC35E1, SLC36A4, SLC37A3, SLC38A1, SLC38A2, SLC44A1, SLC44A2, SLC44A3, SLC46A2, SLC4A11, SLC4A4, SLC4A8, SLC5A10, SLC5A3, SLC5A7, SLC5A8, SLC6A12,
SLC6A14, SLC6A17, SLC6A19, SLC6A4, SLC6A6, SLC7A1, SLC7A11, SLC8A1, SLCO1A2, SLCO2A1, SLCO4C1, SLITRK2, SLITRK4, SMAD2, SMAD3, SMAP1, SMC5, SMIM14, SMIM15, SMO, SMOC1, SMPD3, SMS, SMTNL2, SMU1,
SMYD5, SNAPC3, SNAPIN, SNCB, SNX1, SNX14, SNX19, SNX22, SNX9, SOCS4, SON, SORBS1, SORCS1, SORD, SOWAHA, SOX11, SP1, SP100, SP3, SPAG9, SPART, SPC25, SPEF1, SPEG, SPI1,
SPIN1, SPIN4, SPOPL, SPRED2, SPRN, SPRR1B, SPRTN, SPTB, SPTY2D1, SRP14, SRP72, SRPK1, SRSF1, SRSF3, SRXN1, SS18L1, SSH1, SSH2, SSPN, SSR1, ST6GALNAC2, ST8SIA1, ST8SIA3, STAC2, STAG2,
STAG3L4, STARD3, STARD4, STARD7, STAT3, STC2, STEAP2, STEEP1, STK16, STK35, STMP1, STOM, STRA6, STUM, STX16, STX3, STX6, STXBP3, SULT1C2, SUOX, SUPT7L, SUSD5, SV2B, SYAP1, SYK,
SYN1, SYN3, SYNDIG1, SYNDIG1L, SYNJ1, SYNJ2, SYNJ2BP, SYNPR, SYT11, SYT14, SYT2, SYT6, SYT9, SYVN1, SZT2, TAB2, TACC1, TADA2B, TAF1, TAF1L, TAFA4, TBC1D13, TBC1D15, TBC1D23, TBX18,
TCEAL8, TCEANC2, TCF20, TCF3, TCF4, TCF7, TCF7L2, TCHH, TCP11, TDRD6, TEAD2, TEAD3, TEDDM1, TENM1, TENT5A, TENT5C, TERF1, TES, TET1, TFAP2A, TFCP2, TFCP2L1, TFDP1, TFDP2, TFRC,
TGFB1, TGFB2, TGFBR1, TGIF2, TGM2, TGOLN2, THAP5, THAP6, THBS2, THNSL2, THRB, THRSP, THSD4, THUMPD1, TICRR, TIGAR, TIMCC, TIMELESS, TIMM8A, TIMM8B, TIMP4, TIPARP, TLCD3A, TLK1, TLL1,
TLR6, TLX1, TM9SF1, TM9SF3, TMEM100, TMEM132B, TMEM132E-DT, TMEM135, TMEM144, TMEM165, TMEM201, TMEM215, TMEM242, TMEM245, TMEM254, TMEM39A, TMEM47, TMEM63C, TMEM87B, TMEM94, TMEM97, TMOD2, TMOD3, TMPO, TMPRSS11A,
TMX3, TNFRSF1B, TNFRSF8, TNFSF15, TNKS, TNPO1, TNS1, TOMM40L, TOR1AIP1, TOX2, TOX3, TOX4, TP53INP1, TP53INP2, TP63, TPCN1, TPH1, TPM3, TPRG1, TPX2, TRA2A, TRAM2, TRAPPC3, TRAPPC9, TREH,
TREM1, TRIM13, TRIM23, TRIM26, TRIM35, TRIM58, TRIM62, TRIM66, TRIM9, TRMT1L, TRMT2A, TRPC5, TRPM8, TRPS1, TSC22D1, TSHZ2, TSKU, TSLP, TSPYL6, TSTD2, TTC19, TTC33, TTC39B, TTC39C, TTLL12,
TTLL4, TUFT1, TULP4, TVP23C, TXK, TXLNB, TXLNG, TXN2, TXNRD1, UACA, UBA6, UBAP2L, UBE2D1, UBE2D4, UBE2F, UBE2J1, UBE2V2, UBE2Z, UBE3B, UBL4B, UBN2, UBOX5, UBR1, UBTF, UBXN4,
UCHL5, UCP3, UFM1, UGDH, UHMK1, UMODL1, UNC13A, UNC13C, UNC45B, UNC5D, UPRT, URM1, USH1G, USH2A, USP13, USP27X, USP32, USP35, USP38, USP46, USP53, USP6, USP6NL, UTP15, UTP25,
VAMP1, VAMP2, VAMP7, VAPB, VASH1, VASH2, VAT1, VAV2, VAX1, VCAN, VCPIP1, VHL, VIPAS39, VNN1, VOPP1, VPS35L, VSIG1, VSIG4, VSTM4, VTCN1, VWA8, VWDE, VXN, WASL, WDR20,
WDR26, WDR33, WDR48, WDR77, WDR91, WIPF1, WIPF2, WNT4, WSCD1, XAF1, XCL1, XKR6, XKR9, XPNPEP3, XPO4, XPR1, XRCC2, XRN1, XYLB, XYLT2, YAF2, YARS1, YEATS2, YEATS4, YTHDF1,
YTHDF3, YWHAG, YWHAH-AS1, YWHAQ, YWHAZ, YY1, ZBTB1, ZBTB38, ZBTB44, ZC3H11A, ZC3H12C, ZC3H12D, ZC3H6, ZC3H7B, ZC3HAV1, ZC3HC1, ZCCHC17, ZCCHC24, ZCRB1, ZDHHC19, ZDHHC21, ZDHHC3, ZDHHC9, ZFP3, ZFP90,
ZFR, ZFY, ZFYVE19, ZFYVE26, ZFYVE28, ZHX3, ZIC1, ZIC4, ZIM3, ZKSCAN1, ZKSCAN2, ZKSCAN3, ZKSCAN7, ZKSCAN8, ZMYM3, ZNF10, ZNF107, ZNF134, ZNF135, ZNF169, ZNF185, ZNF20, ZNF202, ZNF234, ZNF25,
ZNF26, ZNF264, ZNF275, ZNF280D, ZNF296, ZNF3, ZNF324, ZNF37A, ZNF385C, ZNF396, ZNF398, ZNF416, ZNF425, ZNF441, ZNF449, ZNF461, ZNF470, ZNF473, ZNF48, ZNF480, ZNF490, ZNF502, ZNF507, ZNF514, ZNF519,
ZNF527, ZNF548, ZNF57, ZNF572, ZNF576, ZNF585B, ZNF587, ZNF618, ZNF621, ZNF624, ZNF626, ZNF639, ZNF641, ZNF654, ZNF678, ZNF680, ZNF689, ZNF716, ZNF740, ZNF747, ZNF764, ZNF780B, ZNF783, ZNF785, ZNF805,
ZNF81, ZNF814, ZNF831, ZNF84, ZNF90, ZNHIT6, ZNRF1, ZNRF3, ZPBP2, ZPLD1, ZRANB2, ZSCAN22, ZSCAN23, ZSCAN25, ZSCAN29, ZSCAN30, ZSWIM4

Gene set: hsa-miR-4506
